TG(14:1(9Z)/20:5(5Z,8Z,11Z,14Z,17Z)/20:4(8Z,11Z,14Z,17Z))
Homo sapiens, Harmonizome dataset HMDB Metabolites of Enzymes

Link: http://www.hmdb.ca/metabolites/HMDB48340
Set type: metabolite
Association: protein-metabolite associations by manual literature curation
Measurement: association by literature curation

Genes (34):
- APOA1 (apolipoprotein A1)
- APOA4 (apolipoprotein A4)
- APOA5 (apolipoprotein A5)
- APOB (apolipoprotein B)
- APOC3 (apolipoprotein C3)
- APOE (apolipoprotein E)
- CD36 (CD36 molecule (CD36 blood group))
- CEL (carboxyl ester lipase)
- CES1 (carboxylesterase 1)
- CETP (cholesteryl ester transfer protein)
- CPT1A (carnitine palmitoyltransferase 1A)
- CPT1B (carnitine palmitoyltransferase 1B)
- CPT2 (carnitine palmitoyltransferase 2)
- DGAT1 (diacylglycerol O-acyltransferase 1)
- DGAT2 (diacylglycerol O-acyltransferase 2)
- LIPA (lipase A, lysosomal acid type)
- LIPC (lipase C, hepatic type)
- LIPE (lipase E, hormone sensitive type)
- LIPF (lipase F, gastric type)
- LIPG (lipase G, endothelial type)
- LPL (lipoprotein lipase)
- MGLL (monoglyceride lipase)
- MOGAT1 (monoacylglycerol O-acyltransferase 1)
- MOGAT2 (monoacylglycerol O-acyltransferase 2)
- MOGAT3 (monoacylglycerol O-acyltransferase 3)
- MTTP (microsomal triglyceride transfer protein)
- P4HB (prolyl 4-hydroxylase subunit beta)
- PLB1 (phospholipase B1)
- PNLIP (pancreatic lipase)
- PNLIPRP1 (pancreatic lipase related protein 1)
- PNLIPRP2 (pancreatic lipase related protein 2 (gene/pseudogene))
- PNPLA3 (patatin like domain 3, 1-acylglycerol-3-phosphate O-acyltransferase)
- PNPLA4 (patatin like domain 4, phospholipase and triacylglycerol lipase)
- SLC27A1 (solute carrier family 27 member 1)
